Gene list: PMC7522570 F9
Species: Homo sapiens
Database: Enrichr library PFOCR Pathways 2023
Study: PMC7522570
Set type: genes read from a pathway figure of a published paper
Resource: https://pfocr.wikipathways.org/

Genes (16):
MDH1 OGDH PC FLNB DLST DLAT PCX DLD CS PDHA1 SUCLG2 PCK1 SDHA FH IDH3A ACLY
